Organism: Homo sapiens
Source: TFLink, small- and large-scale evidence (part 3 of 3)

Targets, continued:
RHOB, DOLPP1, PRDX1, CUL7, ST13, CHDH, CFAP276, RAP1B, HAUS5, RASIP1, FGFR1OP2, TMEM167A, SIX5, GPANK1, ZNF232, C12orf76, PSMA7, PYCARD, CHD2, ITM2C, GPR17, LARP1, ADGRE3, BAG4, HNRNPUL2-BSCL2,
TATDN3, SPIRE2, NIT1, TDP2, ABCB10, IL12A, WDR11, TYW1B, GUCY1A2, YAF2, NCBP3, MCF2L, HNRNPA3, ANKRD24, RPL13, APOA1, ISOC2, INTS5, RNF145, CENPO, CPLX2, C1QTNF6, PEX11B, PPT1, LIN28B,
HERC5, CEP19, ZNF195, PMPCA, PANK1, USP53, RARS2, DNPEP, POLD4, ANKRD11, ALDOC, TMEM102, RARS1, BCL6, GOT1, EIF4G1, RGP1, PWP1, RABAC1, CNIH2, DKC1, EXOSC7, MASP1, ZNF473, TRIM4,
MAP4, COQ9, METTL16, KIF18A, TIMM9, SAMM50, PCGF1, RCL1, HSPA1A, CFAP46, THOC1, DCXR, DUSP28, PTCH1, MFGE8, NAT8, VPS16, P2RY6, AFP, B4GALT7, RPL32, KIF14, HEY2, EEF1AKMT4, ESRP2,
HCST, PCIF1, MAPK8IP1, GSS, MZT1, GSAP, RAD1, FBXO31, RRBP1, RAB26, CLIC1, METTL5, PSMB3, ABI1, SRCAP, ZNF343, RGPD8, TCAF1, EFNA1, STK10, SPOPL, MAGIX, PDCD2L, DYRK4, SREBF2,
KLF3, FAM43A, FOXJ3, GDF15, ZMAT2, LTO1, ACKR2, NIPA1, ID2, LURAP1L, SCN4B, CCDC82, DENND4B, CIAPIN1, ARL15, MBIP, TRMT2A, ZFHX3, PDLIM5, NUDCD2, FBXO28, NMD3, SLC35D4, TCF3, RTEL1,
LRRC42, TBC1D9, MACROH2A2, RAB3GAP1, DHCR24, CYRIB, PSD4, MARK2, CSTF1, PI4KA, RANGRF, LRRC8D, TAF2, SIAH2, PABPC1L, KRAS, FLYWCH1, UBXN6, POC1B, ARHGEF25, RARG, SMPD3, CCDC57, GCLM, SLC35B3,
DCBLD2, NSFL1C, PYROXD1, TXNDC11, FAM151B, CDK4, TMED10, ANO3, LRRC59, OARD1, CTC1, KDM2B, NEXN, DDX19A, SOX7, ALKBH2, PAH, PANO1, SLC25A23, TBC1D32, SIPA1L3, ATP6V0D1, CCDC9, ZNF569, SLC46A1,
TEF, VARS2, LIG3, UBE2F-SCLY, MFAP3L, ZMYND10, USP30, GPD1, PEBP1, USHBP1, GUK1, IL17RC, SRA1, METTL2A, GPS1, ERLIN1, SEPTIN8, XPNPEP1, IKBKG, SPRED1, GRAMD1A, ARHGEF3, CABLES1, RNF139, HUWE1,
NOLC1, MCEE, INPP5E, FYCO1, CDK13, RNASEH2B, PEX6, PPP3CB, MYLK, TCIM, OPRM1, NLE1, PTPRG, CAPRIN1, SPX, NDUFV1, FAABTP, ETV4, TMEM209, TRAPPC9, CAPN1, TTC7A, ZMYM5, IL18R1, DLST,
HSPA1B, SNX15, MAST2, MAPK13, APOF, SPG7, LEPROT, SPDL1, GRK6, SEM1, PSMB4, SLC16A6, RERE, AP5B1, HNF1A, CRLF3, B4GALT4, HSPD1, GATD1, STPG1, CTPS1, CCDC30, DYNC1H1, MCCC1, RBM12,
GPATCH2L, CLCN6, SLC17A2, NGRN, TBL1X, SETBP1, NUDT18, HYOU1, MTHFSD, GHITM, RASGRP2, TTI2, TXNL1, ZNF573, DSC2, ADPGK, STAT2, SNRNP40, TMEM219, ENOPH1, ZFP36, SEMA4G, TMEM192, CYC1, AMMECR1L,
ATOSA, BLVRB, CALM1, DDX39B, UPF1, ABCB8, LAMP2, NOC3L, SNAPC5, MRPS28, CTNNAL1, ATP23, PRKRA, NUDT7, VPS33B, RUVBL1, NUP85, NEURL2, DHODH, FCHO1, SPOP, TYW5, PMS2, PSMC3, GNPNAT1,
CFAP20, TOGARAM1, KDM1A, RMP64, LMBRD2, STRIP1, NUP42, SIN3A, CENPS-CORT, TBC1D13, M6PR, BTF3L4, POLI, AXIN2, PIK3C3, CHIT1, ATP6V1G2-DDX39B, CLASP1, CCDC71, ERICH6, H2AC4, PPP4R2, LIG1, OPA3, TMEM143,
FXN, MMS22L, GDE1, DENND4C, ATP5MF, WASHC4, HLF, PGP, SPTBN1, NPB, FRA10AC1, CEP120, TYMP, AGPS, ZNF235, EXO5, TMEM191C, CAMK2B, ATP5ME, ANKRD31, N4BP2L1, MCM6, PRUNE2, FNTA, ATP10D,
POM121, GRN, SLC25A1, CCNF, SELENBP1, INSR, CPNE2, CENPF, TAOK1, NDUFA12, AKAP9, RRP9, RBFA, ANKIB1, PIM1, ACTR6, BMP1, SKAP2, LHPP, CDK19, OXSR1, CDKN1A, RALGAPA2, CLDN7, BAZ1B,
VPS72, KLHDC7A, GDPD1, HPCAL1, MINPP1, HNMT, PLEKHM2, TBC1D4, HIBADH, CNEP1R1, WDR45B, TMEM208, ASGR1, ARHGEF1, RESP18, SMURF2, ACER3, SCNM1, HNRNPU, HEBP2, HFM1, ZNF664, TMEM18, ZBBX, RHBDD3,
ZNF383, LRATD2, ZNF354B, XPOT, IFT140, ABCD1, NSMF, MTO1, AP3M2, OSR2, EMC8, EYA3, POC1A, PPP1R37, SBK2, ZNF782, ZC2HC1A, APOB, ZFAND4, ACSL3, SEMA7A, CD300LG, RANBP6, ARHGAP4, EPG5,
DDX5, PSMD9, RPL19, PLGRKT, RRP15, LSG1, BLOC1S5-TXNDC5, OCC1, STAT4, CLPP, KBTBD4, RPN1, GSDMD, ACSS3, RBM42, TM9SF3, SMYD5, KRABD5, TOP1MT, NPTN, PPA2, VMA12, CHERP, INPP5D, FBXO43,
BAIAP2L2, RAD51AP1, ERICH1, KSR1, TMBIM4, CDKN2A, SYNGR2, ZNF280A, LNP1, CFAP410, TESK1, C8orf76, HAGH, BCL9, SUZ12, C5orf22, PRSS27, CD55, PHF21A, MDP1, EFHB, RAD51D, DHRS1, UCK1, PIGBOS1,
SINHCAF, NSMCE2, DNASE1, HBEGF, PPP1CA, CDKN2D, R3HCC1, RPL18, ONECUT1, GPKOW, BPIFB1, ADRA1A, FKBP2, PSTK, LPGAT1, MTMR14, PRR16, IL4I1, USE1, BCL2L1, CHPT1, NEK7, MINDY1, BASP1, RNF41,
AGPAT5, WDR35, GGA2, MEST, STKLD1, ABCE1, SULT2A1, CLBA1, TJP3, NPIPB2, NFAT5, FNIP1, CENPM, TMEM175, TMEM260, IER2, PXYLP1, MYO5C, CHCHD5, H2BC13, DNAJC10, FBXW2, AP1S1, SOCS4, CALB2,
FABP1, IER5L, RPS20, DAZAP1, ERLN, OPTN, RNF208, CCT8, NEK9, STARD6, GPRC5B, ADGRG3, DUS4L, OSGEPL1, ELP1, CRIPAK, MARCHF3, MAP2K2, RHBG, HSPBP1, STK33, ADGRG7, TFEB, HEXB, MIS12,
SLC12A7, TYSND1, ZBTB20, NFS1, SLC25A32, FLNA, EMID1, LRGUK, MED8, PYROXD2, MOCS2, CWF19L1, RSL1D1, PSD, TSG101, DSTN, MAP4K3, HECA, PCNP, MRPL18, MST1, MMADHC, DBF4, SIX1, ARG2,
UFM1, HNRNPUL2, INO80B-WBP1, G3BP2, PDGFB, HERC3, ZC3H13, XAB2, DDX50, MAP3K11, MRE11, DENND2C, HMGCS1, USPL1, RAB27A, AGT, COPZ1, HOMER2, STX8, DDX42, CLMN, MDC1, BTBD16, RPS21, SBNO2,
MSH3, INCA1, ZDHHC9, ZNF519, RAP2A, HRAS, SLC22A11, AP2B1, NCBP1, NUP107, DGKD, DGAT2, ING3, LONP2, ZNF431, RAD51C, TRABD2A, GPX3, MTHFS, SRRM3, LRRC37B, ANKS4B, PRDX5, KPNA7, RBPJ,
CRIP1, SNAI1, POFUT3, FAM171A2, ENPP1, TGFBR2, KCTD18, MIA2, NPLOC4, RASGEF1B, SFXN5, ADH6, DTNB, C17orf75, CHMP4C, PGRMC2, TMEM234, MICOS10-NBL1, WDR18, AKR1C1, TM2D1, AFDN, KIDINS220, MYO1E, PRKAB2,
SPRY4, ATXN1, DENND6A, UNC45A, ZNF827, ELOA, QSOX1, HPS4, SLC12A4, MAP2K6, CHMP4A, PDHX, ZNF554, KIAA0586, REX1BD, CRELD2, KCNS2, ZNF780B, KLF10, TMEM254, USP10, ABI2, NDUFC2-KCTD14, ZNF117, PSMB6,
RBM33, NDST1, CYP4F12, RRAGA, CEP89, METTL15, ACSL4, CBLL1, RHBDD2, NFYC, ZNF143, DAB2IP, TEX14, AP4S1, LRRC1, XRN1, FUT8, DENND1B, TRNP1, KLHDC10, SYT7, OTUD5, LCK, IDI1, NOPCHAP1,
PET100, DYM, CDK2AP2, SFMBT1, ZSCAN22, TMTC2, GNAZ, DNAH12, PNRC1, RAB1A, STN1, ERF, HADHB, STYX, HIC2, FAM47E, LARS1, STAT5A, ZFP36L1, IL1RAP, CYFIP2, CATIP, TINF2, FASTKD5, CCDC124,
ZNF205, ZNF701, PPHLN1, JRK, THEM4, RAD9B, PIDD1, ARMC12, PIH1D1, AP3S1, ZC3H11A, THTPA, UTS2B, ZNF764, TNFSF4, DGAT1, RAB3IL1, OLFM1, HYAL4, NHSL3, SLC30A5, NCOR2, MFSD1, PAXIP1, LCORL,
KIF20B, NDUFS3, H2AC14, DEF6, BRWD3, RAB5A, TMOD3, NXF1, DYNC1I2, PARP12, CCDC92, E2F6, TMEM259, UQCC3, RYBP, ELOC, GALNT2, AGO3, TBX6, ICE2, TMX4, OTUB2, NOL4L, CNTROB, SLC12A1,
DNASE2, AURKAIP1, PTTG1, ABCC11, SLC7A5, ANKRD17, TRMT13, SHROOM1, SECISBP2L, LDLR, EWSR1, CARS2, HSPBAP1, ZNF16, TOMM40, LDB1, ZNF557, PDRG1, BRCA1, WDR25, MARK4, KMT2C, SRR, GSX1, PIGQ,
ZDHHC11, SSRP1, RAB13, SPEF1, TK2, KIFAP3, RHBDD1, ATP1A1, SLC13A3, CKS1B, RWDD1, RHPN1, CLK3, GLS, ARID1A, ZFP69B, CISH, CXCL12, PPP1CB, MAOA, LOC102724159, MCM7, HNRNPF, CHFR, PHKG2,
IGLV7-43, ZKSCAN1, TBCD, TRNAU1AP, SCARB1, CRTC2, STAP2, LETMD1, COA7, SEC23IP, ADGB, CSPP1, PHYKPL, ERMAP, TCTN1, PHF19, MRPS7, DSTYK, VPS51, NHLRC1, SLC22A23, ZFYVE27, TSPAN9, GHDC, CRYZ,
PGBD3, CARD19, ELOVL7, SPIDR, GPC1, IQCK, TRIT1, KAT14, DHRS7B, RAB2B, RAD21, CARMIL2, IGF2BP2, METTL9, TRAM1, DCAF8, LSM14A, ANKRD62, SYT8, FAM162A, STARD3, VPS26C, RSF1, PBXIP1, PRLR,
LIMS1, MAP3K14, NBEAL1, ECI2, COTL1, SDCCAG8, AIG1, TMEM64, RPUSD4, ZNF496, HMBS, XRCC4, IRS1, RAB42, APOBEC3D, VPS53, CCAR1, ANKS6, TMEM200A, SAMD3, FHL2, SCFD2, BLOC1S6, ZKSCAN2, AUTS2,
ZNF584, CUL4A, MAN2C1, DNAJC25, NOA1, RPTOR, SLC25A14, SCLT1, VIPAS39, HEATR3, PDK4, B4GALT6, TMX3, RUSF1, PHC1, DOCK7, CCZ1, ARHGAP26, MAML3, AADAT, VTA1, SH2B3, GDF9, MNAT1, CACNB4,
TXNIP, TBCE, ARSA, MRPL3, ITGB1BP1, BTG2, YLPM1, SPRY2, SCN1B, ECPAS, TSLIG1, RECQL5, TRPV3, PIPOX, USP47, NOL9, RBAK-RBAKDN, CDV3, PROSER1, VILL, SERINC2, TACC3, PLBD2, INTS13, CHD1L,
GPBP1L1, SQSTM1, AKR1A1, TIMM10B, NACA, PURA, ITGAV, TBC1D10A, NDUFB9, SSR2, KDSR, SEPTIN11, PLCG2, TVP23B, SRSF11, ZNF446, FAM216A, NCAPD3, COQ5, COASY, EXOSC8, PRR15, MMUT, MAPK6, SPATS2,
DNLZ, DNAJC19, TM7SF3, THOC5, SLC16A5, S100PBP, CNPPD1, ZNF706, TMF1, ZBTB6, MBD3L1, ST3GAL5, ARG1, ERV3-1, NUF2, UTP6, SCAPER, PPP2CB, LTV1, RALBP1, KNOP1, HBP1, WWTR1, ZNF460, RALA,
NUAK1, PIAS4, RBSN, TMEM266, ZNF622, RADIL, OTUD4, DDX56, ANKRD44, NUP50, NEDD9, ACVR1, FBXO38, SLC36A1, ZNF419, NRSN2, MICU2, SLC35A5, UBE2D3, IRF2, MOSPD2, ACD, ASH1L, NME6, CLASP2,
RPS6KA4, PKHD1L1, FOXRED1, TOM1L2, PDS5B, ARHGAP44, GMEB1, BIRC5, UBE2V2, KDELR2, GYG1, PNPT1, ETAA1, CCDC134, RGS10, CALR, CDK5RAP3, ZNF350, PECR, PPID, CIAO3, NDUFS1, RSRP1, TPRKB, TTC28,
SKP2, MRPL58, TMEM86A, CYGB, TP53I13, HMBOX1, NR1H3, LPCAT3, SEC11C, TIGD4, STK17A, STEAP2, HAUS8, ZNF652, BLVRA, ACE, HDAC11, PROZ, FZD5, CALB1, MAN2A2, IL10RB, C19orf47, GALK2, RNF8,
CSPG4, BRCA2, VCL, ERGIC3, LGALS2, SNX19, FAM149B1, MLX, BLOC1S5, PHF1, AGBL5, ABITRAM, CDH23, CSNK2A1, MIR1915HG, CEP112, SRBD1, NCAPD2, ZDHHC14, DSE, ADHFE1, ATP7B, RAP1GAP, DNAAF3, SCAMP4,
FGF11, UBE2K, LETM1, CPD, SEC14L1, AEN, HOXC6, TCAF2C, CALM3, NUP188, GPN1, MPND, PDXP, NOP2, CNOT7, RFPL2, ATRIP, GEMIN2, DUS1L, FMC1, ESCO1, FERRY3, DUSP9, CRTC1, ZNF282,
SEC61A2, TIA1, STK16, ZNF33A, PUS3, KYAT1, ARL6IP6, NFRKB, ACTR5, PTP4A2, NMNAT1, TIGD1, XBP1, TMEM183A, MED10, MTF2, U2AF2, MRPL17, SOS2, ADAT3, PCSK1, EDC4, ATR, SELENOH, H2BC15,
TP53BP2, PDGFRB, CDKN2AIP, EAF1, RNF113A, HMGN2, GOLGA8B, ZNF597, ATXN7L3B, UBE2L3, TMEM69, SLC25A26, ARPP19, CCDC51, MC3R, PKMYT1, DHX38, CREBL2, HSDL2, RBM39, KXD1, PABPC4, PGAM1, PSMB5, DOT1L,
BRD9, EHMT1, CMC2, COA4, PDCD11, WASHC2C, MLYCD, LTAP1, CENPU, WNK4, BCL7C, HOXC9, KLHL36, ATOX1, TMEM167B, CORO6, SDC2, PPM1B, SLC31A1, RBBP4, TREX1, PALM2AKAP2, IQANK1, PLAGL2, PIERCE2,
BUB1B, FTH1, BBS4, RGS12, JOSD2, CCDC174, ACSL6, H1-10, PARD6A, DDX19B, MAGI3, MRPL46, MRPL12, ERAP1, CPED1, NFKBIL1, KDM4B, CREB3L4, ALKBH7, SGK1, MTERF2, TSC1, SH3GLB2, ZNF224, L3HYPDH,
RCHY1, NCK1, CCZ1B, SMIM12, TTLL1, BICDL1, CLUL1, HELQ, LYSMD1, TIMM21, CDC42EP4, TWF1, ABCA7, ZNF416, ZNF565, ZKSCAN3, EDA, ANP32E, GPR37L1, NAA20, GTF3C6, BLOC1S1, RPL12, FXYD1, RUSC1,
SSBP1, CCDC22, GEMIN4, DONSON, FHIT, CRHR1, RIMOC1, ARPC3, TEP1, CEP104, CYP19A1, EIF5, WWOX, ZNF174, JAK3, SLC51A, TAFAZZIN, CCR10, NCKAP5, NPPB, CAPNS1, ZBTB24, EPHB3, ASCC2, AP4M1,
MAN2B2, STMP1, RMND5B, CMTR2, DPH5, NEUROD4, RPA3, GLOD4, SPAG16, GEMIN6, ATG7, KIF25, TMEM182, NUDT13, RIN1, SLC25A3, PEX2, SH3RF2, KNL1, GPR19, CMTM3, P3H4, SDC4, SDCBP2, PTGR2,
CPAP, TGOLN2, GTF2E1, UBE2I, YARS2, PDS5A, EML6, ATP13A3, SANBR, ATP5PD, CERS6, ENC1, UBALD1, ATG101, HGD, AASDH, MRPS31, TMED2, ZNF790, SATB2, IMPA1, XRCC2, TPT1, AGBL2, GABARAPL1,
STX7, CASZ1, MLH3, MSTO1, H2BC17, WDR5B, PLSCR1, CYB561D1, PRAG1, LEPR, OTUD7B, ITGAL, MRPL48, TEC, CDYL, ARHGAP40, CFAP99, ZFP14, FAM241B, ARL1, CCDC91, MAPK8IP2, RSPH14, KIF2C, ITGA10,
FAM187A, MCM3AP, ZNF212, ABTB2, CSNK1G2, CDS2, ANKRD40, NAPA, FADS1, RASL10B, TTC4, ZNF227, CRYZL1, ADPRS, TMEM37, GBX2, NCOA2, SLC25A53, IFT122, RMDN1, DNM2, NFKBIZ, MRPL45, PTOV1, SRARP,
KATNAL1, CDK5, ITGB1, TTLL13, PPIP5K2, ZNF394, LPCAT1, FOXA2, PTPRU, GASK1B, TMEM178B, C1orf56, ZNF410, VGLL4, ARHGAP45, EIF3J, BET1, SMS, CDC25C, CD8A, RPSA, TARS2, SCN4A, ZDHHC1, CEP152,
FAM13A, CNOT2, CPSF6, DDX39A, SPOUT1, VRK2, CSHL1, VOPP1, FNTB, GGACT, HS1BP3, DHRS4, ARHGAP11B, ACOX3, PRDX2, PHB1, SLC25A39, AGK, ARHGAP1, CKAP5, LSM5, GRIPAP1, CCDC97, SMURF1, MTPN,
SLC6A12, LAMTOR4, PBX3, GGA1, NIF3L1, ARPC2, ZNF566, MTHFR, VTI1B, BOLA1, BAIAP2, DERL2, CCDC28A-AS1, CD274, EPHX1, KLHDC4, ETNK2, ZNF433, OPLAH, PISD, POLR3A, ZNF514, AKAP11, PRKCG, TMEM250,
DNAJC25-GNG10, GPN3, CTSD, ZNF263, DNAJB9, CEP290, DNAJB1, ALAS1, ATF7IP2, MRPL53, KCTD14, ZNF598, UBE3A, FOXA1, ITPRIPL2, KCTD7, FBXL12, ZMAT5, TRMT61B, ZNF142, PSMA3, SLC17A5, STX12, BARHL1, PCDHGB4,
COPS7B, RSRC1, BBS10, MCU, RECQL4, LANCL1, NFKBIA, HLA-A, SMIM26, ZNF500, SLC25A16, LRR1, RAB3D, SPEN, PARK7, SEC63, NOL6, OVGP1, DAP3, MEGF8, ABCB6, ULK1, ARHGAP32, BANF1, C5orf24,
ACTB, ASGR2, RBM17, ASF1A, XXYLT1, LIMK1, LAPTM4B, SLC2A1, USB1, MED18, SLC23A2, LBR, RPA2, SELENOK, ZNF30, EOLA1, BAP18, PAM16, GCFC2, CERS4, RIDA, DIO1, TAF1, NFKBID, SAT1,
HAPSTR1, MTMR9, MICOS10, MLLT10, EEF1A1, ZNF253, USP33, EIF2AK4, SMARCD1, HEATR5B, DNAAF19, KEAP1, YIPF5, CSNK1E, CEP15, TLE6, ZC2HC1C, THBS4, RNF141, BZW1, STRN3, CEP131, TRAPPC12, TFF3, POLR2K,
PRDM8, SPART, HS3ST3B1, YWHAZ, GSTA4, ELF3, TRIM11, SPACA5, STARD9, TAF6, SMAP1, GNAI2, RARA, GOLT1B, HLA-DMA, BUB3, HSP90B1, ZNF780A, DGKE, ASDURF, LDHD, ZNF649, POLR2A, TAGLN2, NKAIN1,
AMER1, ZKSCAN4, RBM26, NMRK1, CLPTM1L, DYNLT4, SAAL1, L3MBTL3, PLK1, VPS26A, DDRGK1, CENPT, CTTNBP2NL, GATAD2A, TAF13, SLC38A6, OSGEP, PTRH2, ATG4B, NADK2, GTPBP3, CCDC125, DHFR, SLC7A11, HSPB6,
MAP3K2, EZH2, PLEKHA7, SERPINB8, BORCS7, TMEM165, TSR2, WHR1, ZNF619, SLC2A9, ANKMY1, TIMM17B, MARCKS, STK38, PCM1, CIRBP, AMBRA1, DAXX, NUTF2, ZBTB5, CHCHD6, MLEC, AGPAT1, BECN1, DENND11,
PGGT1B, PPM1H, KHK, UBXN2A, SMIM14, METAP2, RNF138, STRADB, RBM38, JAK1, LPCAT2, RAB21, CDKL4, NEDD1, SMG8, PLK3, MAST4, RC3H1, PLCB1, USF2, UTP11, TRIAP1, AIMP1, PPP2R1B, MRPS21,
TMEM121, PUM2, CCDC192, VGF, HMGB1, PLXNB1, ASB13, PABPC1, TBP, SPAG1, C2orf15, NDUFAF1, CDKL3, BANP, VIRMA, ZNF596, ATXN2L, BCL2L2, CBR4, CAPRIN2, EDRF1, CFAP263, KNG1, NRIP1, SNRPE,
PEX3, FRRS1, GAD1, KDM5C, SUSD6, SPPL3, DDIAS, SDHD, HDAC4, PCYOX1, UQCC6, MUC1, SUMF1, KIRREL3, B4GAT1, TMEM203, PNPLA2, PPP1R12C, MARCHF2, PCCA, PRKAG1, GLI4, SYNRG, PTEN, SLC37A3,
MAU2, GPATCH4, GLG1, NBPF1, KCNJ11, TRIM24, HMMR, WDR90, FANCD2, SYT14, EVA1B, CS, TLL2, LRRD1, STXBP3, RELB, TNFRSF21, THAP1, HNRNPA2B1, HNRNPA1, ABHD18, WDFY2, AKR7A2, SSH3, METTL8,
PIP5K1C, FLAD1, ZMYND15, DNTTIP1, NUDT16L1, CARF, DLX6, TLK2, TYMS, TECPR2, PPP1R21, CYP51A1, NHLRC3, RNF170, USP39, BIN3, ERI1, SLC6A8, FBL, DNAJC2, LATS1, RCC2, PTPRA, UBL5, MEX3D,
LHFPL4, ITPK1, NR1D2, SOX6, CHAMP1, PANK3, KHSRP, CWF19L2, PPP2R5B, PLEKHA5, GLMP, NME2, GLS2, TMEM50B, ELN, POU6F2, HIP1, UVRAG, SLC7A9, ZNF112, ZNF316, MRPS10, TTC19, GPC3, DDX51,
JAML, CLEC16A, ATP11A, AOPEP, FCGR2A, ELK4, UQCC4, TCHP, BNIP1, ZBED8L, ZNF432, PCLAF, RP2, MFSD8, CAPN10, TRAF6, PHF7, GARS1, GOLGA7, RNF24, SCYL3, EIF4A2, ZAR1L, AMDHD2, PPP2CA,
RPRD1A, CYSTM1, TRA2A, LARGE1, MXI1, LIN54, CHTF8, ZNF639, EPM2A, SLC38A12, RINT1, BBX, TMEM45A, TBX3, UGP2, C2CD2, ETV6, AP3B2, SPTBN4, CYP4F3, SNX13, RPL7L1, G6PD, STK3, SF3A3,
ASMTL, NDUFAF4, MCRIP2, SCNN1A, C8B, VCF1, RPL7A, RPL39, TMEM14A, PATZ1, UFD1, SEC13, EPRS1, FAM76B, ARHGAP12, SPIN2B, TUBA1B, ZNF223, SLC12A5, RELA, RAD54L, SMCO4, POLDIP2, SIK2, NEIL2,
TGIF2-RAB5IF, PGK1, UNC50, FBXL5, MT2A, ABCD4, MB21D2, PSMD11, RABEP2, ZCCHC2, POU2AF3, TMEM42, CAMKK1, NEU3, ITSN1, SAC3D1, WBP11, PRMT2IP, LBHD1, MISP3, ITGB2, ALG3, BRD3, VDAC3, OLA1,
JUNB, LZTS2, RPH3A, ST6GAL1, C2orf76, FAM120B, PACSIN2, ZC3H7B, MARCKSL1, SF3B5, SOX12, IRGQ, H2AC11, CENPA, SEC22C, KDM4A, BCL9L, PNISR, DPP8, MYL12B, SLC20A2, COX6A1, CLN5, PRDX6, RACK1,
C2CD5, PPFIBP1, MYLIP, TRMT44, SETD3, DNM1L, STAM2, ATXN1L, FAAH2, KLHL20, GCH1, SH2D4A, PMS1, GSN, POGK, FH, SYF2, METTL2B, INTS12, AFAP1, CNOT8, ZNRD2, ALDH1B1, PDIA5, HOXA13,
UPK3BL1, DNAJC8, AARS1, ATP5MK, ABLIM3, OXA1L, E2F3, TSEN34, DTX3L, SYS1-DBNDD2, CNOT12, PELP1, PACSIN3, SART1, PRR3, KIAA1671, DRC7, ZNF865, OTUD3, ZFYVE28, TPPP, NOMO3, ZC3H4, TSHR, TNFRSF14,
ACAD9, MGA, EFL1, DCUN1D4, STUB1, PLOD2, CHCHD2, F7, SRCIN1, CHPF2, CTXN2, LRRC37A3, MED22, ZNF277, CLIC4, BAIAP3, NECAP2, CCDC85A, DENND10, MKNK1, HINT2, SLC16A3, NMBR, NME9, P4HA1,
IQSEC1, TRAPPC6B, MCL1, ZC3H15, LYPLA2, MEAK7, TMEM127, DEPP1, PLXND1, COQ4, KDM3B, CDPF1, PDZK1, TMEM70, LRRC47, SPAG5, SLC25A10, STIM2, RXRB, PLD3, TNFSF13, EIF1B, PRKN, PSMG1, POLR2M,
MANSC1, TSC22D1, TMEM63B, ZC4H2, ZNF367, ELAC2, TOR1AIP2, CIB4, FLVCR2, CSAD, PSMB7, PHF23, ZDHHC7, PRCP, PPP1R3C, TAF9B, TMT1B, ACTR1B, LMF2, DNAJC27, TGM2, MTG2, ZW10, PKD1L2, COQ3,
ETHE1, MTHFD2L, TMEM145, EIF3M, TMEM43, NR2F2, PRDM11, PPFIA4, RBM34, RAB14, SH3TC1, MON1A, CCDC74A, METTL21A, SERPINE1, TAF15, CCDC74B, SOX13, PTDSS1, RICTOR, CCPG1, UBE2Q1, ENDOG, DMAP1, EXOSC5,
DNAJC18, ZFYVE1, ACTL6B, CLHC1, BTG1, TGFBI, DNAJB2, PLXDC1, FAU, PCBD1, FAM227B, RPL24, UPF3B, RMC1, TMEM217, ZNF74, UNC93B1, PRPF8, COIL, NSD3, CFAP126, SOCS6, EMC1, COMMD4, TBC1D2,
TMPRSS6, FMR1, WFDC3, IPO8, MIB1, MGAT4A, EZH1, LRP10, HJV, KPNA1, B4GALT3, FRS3, SRP72, HNRNPR, PAQR4, EDEM1, JPT1, CACTIN, GOLM2, HADH, NIBAN3, SLC25A4, PPP1R15B, ARID4B, EIF1,
TPD52L2, BCS1L, GCLC, TMEM63A, ZCCHC10, DDB1, HOXB5, TRMT10C, CENPN, LMNA, FDFT1, FAF2, MORC4, BNIP3, AREL1, PLEKHG5, ZER1, SLC4A11, ARV1, MED9, ZAP70, FASTKD4, ZC3H10, ZFP37, DYNC2I2,
ALG10, ARID2, POTEF, ORAI3, COPA, CEP170, SUPT6H, TOPBP1, PDE11A, KIAA2013, SRSF5, TGFBRAP1, CENPB, FN3KRP, RPS19BP1, PTPN1, CNPY4, FMO4, CSNK1D, KIF22, ARL6IP4, RGS14, XPO7, DAB1, TIMM8B,
BUD13, IQCB1, JMJD1C, BMI1, CUL2, CSTF3, DST, MZT2A, TPD52L1, BRPF1, GFI1, ESYT2, WDR53, SNAP47, LYPD5, BTBD3, ABHD2, COA1, VEGFA, ACSL5, ZFAND1, GID8, PINK1, SYNM, C2orf81,
SURF1, SLC25A33, STXBP1, RBBP6, GALNS, CDC6, PNPLA3, VCPKMT, PCK1, TK1, NOP16, SLC71A1, COQ8A, PPP1R16A, CAPG, CLK1, TERF2, TOE1, KCNAB2, NPHP4, RCOR1, CHST13, ACADS, CCN1, HMGCL,
COA5, C11orf68, TPPP3, LRRC61, RPL8, CP, NANOS2, SCP2, TSPYL1, UBQLN4, ELP6, HAUS2, GLRX3, FKBP3, DNAI1, POLE, STC2, ZNF461, ENTR1, CCDC110, UQCRQ, ZNF148, ZFHX2, FAM20B, TOX4,
MRPS6, BBOX1, SETD5, TYW2, SZRD1, CHEK2, YME1L1, RER1, ZNF280C, NRAS, MTM1, ZDHHC2, ARRB1, PRMT5, CD59, LIMA1, SYBU, NFKBIB, ATAD3C, SHANK2, DNMT1, USP2, SUGP2, RPL10, TMEM91,
RAB18, SLMAP, RBM4, DOP1B, TMEM184A, DCTN1, LMAN2L, PALS1, CHML, CPT2, ARSK, ZZEF1, CMTM8, JMJD7, SMTN, SRGAP1, PARM1, KLHL28, TMEM179B, CEP350, CANX, TRPM4, LAMP1, GOLGA4, POLR1H,
CASTOR3P, NUP214, UCP2, MED4, BMPR1A, IMPDH1, DAG1, HEMK1, ZBTB35, MRPL55, SNX12, FLII, STRADA, MTNAP1, TMEM39A, SDC1, LSM7, PAOX, SUN3, ACBD5, IFT52, OXCT1, RPL13A, TOP2B, BCAM,
RND3, EIF4EBP2, CNST, PHLDB2, RAP1GAP2, TMEM14B, TUBB2B, HNF4G, CCDC9B, ASB9, MAFA, WDR37, MTLN, SLC8A2, AP4B1, PPIC, MAML2, YTHDF2, PSMD3, GSTO1, TM7SF2, MRPL39, CABLES2, WASHC2A, FAM24B,
AKIRIN1, PXN, IST1, NCOA4, CYCS, PKP3, ATAD2, MFSD6, INTS9, ANAPC11, PLPP6, CMTR1, MAD1L1, VAMP8, IFNGR1, MYO9B, GTPBP10, CLK4, SUDS3, CEP295, RPL38, SURF2, SRSF1, PYCR2, POLN,
CFAP68, CLDN1, ZNF530, NPDC1, COX8A, NEK10, NBPF15, SCNN1D, CDCA2, ESF1, UMPS, ADAMTSL2, RRM2B, SSTR5, NKTR, LPP, EME1, COPS5, HSD11B2, CASP8, MOB1B, PKM, UHMK1, RABGGTB, LRRC75B,
CRCP, ZNF626, AKAP10, EMX1, DNAH2, ZNF165, DUSP6, HMGXB3, TNFRSF10C, SHC2, SLC68A1, MAP3K13, C1RL, CLDN16, PDLIM1, ACY3, CFLAR, FANCM, MLLT1, CNIH4, TMEM128, SCAND1, GTF2F2, HIVEP3, MINDY3,
ZSCAN25, C19orf12, BCLAF1, MASTL, SLC35G6, FEM1A, BORA, MAIP1, SMG7, PSMB1, TOP3B, CCDC43

Transcription factor: IKZF5 (IKAROS family zinc finger 5)
